# developmental and epileptic encephalopathy 31B

Organism: Danio rerio
Source: Alliance of Genome Resources disease annotations
Evidence codes: IEA electronic annotation

A developmental and epileptic encephalopathy characterized by early-onset epilepsy, generalized muscular hypotonia, visual impairment, and severe neurodevelopmental delay that has material basis in homozygous mutation in the DNM1 gene on chromosome 9q34.

Associated genes (2):
- dnm1a (dynamin 1a): implicated via orthology, IEA based on DNM1 (Hsa)
- dnm1b (dynamin 1b): implicated via orthology, IEA based on DNM1 (Hsa)

Identifier: DOID:0070376
Synonyms: DEE31B; developmental and epileptic encephalopathy 31B, autosomal recessive
Parent terms: is a autosomal recessive disease; is a developmental and epileptic encephalopathy
